Organism: Homo sapiens
Source: MSigDB 2026.2.Hs, GO biological process

Members (8):
DUT, NME3, CMPK2, LINC03106, CDADC1, TYMS, DCTPP1, DTYMK

Set: GOBP_PYRIMIDINE_DEOXYRIBONUCLEOSIDE_TRIPHOSPHATE_METABOLIC_PROCESS
pyrimidine deoxyribonucleoside triphosphate metabolic process
Exact source: GO:0009211
